Organism: Caenorhabditis elegans
Source: Gene Ontology annotations
Aspect: molecular function
Evidence codes: IBA biological aspect of ancestor; IEA electronic annotation

Genes annotated directly (3):
- F11C1.4 (Lipid droplet-associated hydrolase): enables, IEA
- F26A3.1 (Lipid droplet-associated hydrolase): enables, IEA
- hosl-1 (Hormone-sensitive lipase): enables, IBA

GO term: sterol ester esterase activity
Catalysis of the reaction: a sterol ester + H2O = a fatty acid + a sterol + H+.
Identifier: GO:0004771
Synonyms: sterol esterase activity
Parent terms: is a lipase activity; is a carboxylic ester hydrolase activity
